PEAK3 (Homo sapiens): relations recorded in curated interaction databases

PEAK3 interacts with ASAP1 (BioGRID) [PMID 35192416]; ASAP2 (BioGRID) [PMID 35192416]; CBL (BioGRID) [PMID 35192416]; CRK (BioGRID) [PMID 35192416]; CRKL (BioGRID) [PMID 35192416]; EGFR (BioGRID) [PMID 35192416]; GRB2 (BioGRID) [PMID 35192416]; PEAK1 (BioGRID) [PMID 35192416]; PRAG1 (BioGRID) [PMID 35192416]; PTK2B (BioGRID) [PMID 35192416]; SHC1 (BioGRID) [PMID 35192416].